Disease: Diastema of Teeth
Species: Homo sapiens
Database: DisGeNET, all sources
UMLS: C0011998
Class: Finding

Score 0.1 to 0.3 (9):
- HMGB3 (high mobility group box 3)
- MGAT2 (alpha-1,6-mannosyl-glycoprotein 2-beta-N-acetylglucosaminyltransferase)
- NHS (NHS actin remodeling regulator)
- KDM5C (lysine demethylase 5C)
- CHSY1 (chondroitin sulfate synthase 1)
- ACTL6B (actin like 6B)
- IFT57 (intraflagellar transport 57)
- PACS1 (phosphofurin acidic cluster sorting protein 1)
- UBE3B (ubiquitin protein ligase E3B)
